# transferrin receptor activity

Organism: Homo sapiens
Source: Gene Ontology annotations
Aspect: molecular function
Evidence codes: IBA biological aspect of ancestor; IDA direct assay; IEA electronic annotation; NAS non-traceable author statement; TAS traceable author statement

Combining selectively with transferrin, and delivering transferrin into the cell via endocytosis. Transferrin is a major iron carrier protein in vertebrates.

Genes annotated directly (2):
- TFR2 (transferrin receptor 2): enables, NAS PMID:10409623; IDA PMID:18353247; IEA; IBA
- TFRC (transferrin receptor): enables, TAS PMID:10192390; IDA PMID:18353247; NAS PMID:1871153; IDA PMID:26642240; 3 more

Identifier: GO:0004998
Parent terms: is a cargo receptor activity
